Organism: Homo sapiens
Source: miEAA, miRPathDB WikiPathways mature

microRNAs (51):
hsa-let-7a-5p hsa-miR-1178-3p hsa-miR-124-3p hsa-miR-1255a hsa-miR-1255b-5p hsa-miR-125a-5p hsa-miR-125b-5p hsa-miR-1268a hsa-miR-1268b hsa-miR-132-3p hsa-miR-133a-3p hsa-miR-135a-5p hsa-miR-143-3p hsa-miR-145-5p hsa-miR-146b-5p hsa-miR-181a-5p hsa-miR-193a-3p hsa-miR-196b-3p hsa-miR-199a-5p hsa-miR-200a-3p hsa-miR-203a-3p hsa-miR-2054 hsa-miR-214-3p hsa-miR-224-5p hsa-miR-27a-3p
hsa-miR-29b-1-5p hsa-miR-29b-3p hsa-miR-29c-3p hsa-miR-3134 hsa-miR-33b-5p hsa-miR-3691-5p hsa-miR-433-3p hsa-miR-4632-3p hsa-miR-4660 hsa-miR-4675 hsa-miR-4741 hsa-miR-4799-5p hsa-miR-494-3p hsa-miR-497-5p hsa-miR-543 hsa-miR-585-3p hsa-miR-6085 hsa-miR-663a hsa-miR-668-3p hsa-miR-6759-3p hsa-miR-6813-5p hsa-miR-7-1-3p hsa-miR-7-5p hsa-miR-7114-5p hsa-miR-892b
hsa-miR-9-3p

microRNA set: Nanoparticle-mediated activation of receptor signaling
